Facilitative Na+-independent glucose transporters
Homo sapiens, Harmonizome dataset Reactome Pathways

Link: http://www.reactome.org/PathwayBrowser/#/R-HSA-428790
Set type: pathway
Association: protein-pathway associations from curated pathways
Measurement: association by literature curation

Genes (11):
- SLC2A10 (solute carrier family 2 member 10)
- SLC2A11 (solute carrier family 2 member 11)
- SLC2A12 (solute carrier family 2 member 12)
- SLC2A2 (solute carrier family 2 member 2)
- SLC2A3 (solute carrier family 2 member 3)
- SLC2A4 (solute carrier family 2 member 4)
- SLC2A5 (solute carrier family 2 member 5)
- SLC2A6 (solute carrier family 2 member 6)
- SLC2A7 (solute carrier family 2 member 7)
- SLC2A8 (solute carrier family 2 member 8)
- SLC2A9 (solute carrier family 2 member 9)
